Organism: Homo sapiens
Source: miEAA, MNDR precursor

microRNAs (18):
- hsa-mir-1236
- hsa-mir-545
- hsa-mir-627
- hsa-mir-619
- hsa-mir-654
- hsa-mir-635
- hsa-mir-589
- hsa-mir-611
- hsa-mir-1180
- hsa-mir-511
- hsa-mir-935
- hsa-mir-1287
- hsa-mir-662
- hsa-mir-769
- hsa-mir-1247
- hsa-mir-600
- hsa-mir-641
- hsa-mir-582

microRNA set: Hamartoma syndrome multiple
